Transcription factor: TERB1 (telomere repeat binding bouquet formation protein 1)
Species: Homo sapiens
Database: ChEA3 tissue library, circulatory
Content: genes co-expressed with the factor in samples of this tissue

Co-expressed genes (300):
FAM178B, RP5-1174J21.1, RPL23AP38, SMIM35, RP1-273G13.2, RP11-388B24.4, RP11-156G14.6, RP13-198D9.4, RPS20P1, RP11-174N3.4, AC009362.2, BIK, PAEP, FASLG, GZMA, AL049794.1, RPL18AP15, ARL6IP1P2, RP4-799P18.5, ATP5MKP1, AC007325.1, SLC39A5, SRRM1P3, AC093142.2, AL355480.4,
RP5-882O7.1, RP11-302F12.4, AC025750.5, FRMD8P1, RPL21P122, RPS15AP18, RP11-10F11.4, WNT10A, RPL31P28, CNBD2, RPL17P11, AC098831.4, RP11-1217F2.1, RPS19P3, RPL30P11, ZNF157, MIA, RPL34P18, RP5-875O13.6, RPL31P7, TTLL10, ILDR1, RPS19P1, NEU4, EIF1P1,
ASZ1, LINC03040, RPSAP73, AL132640.1, RP11-14K2.1, CALM1P1, ELOCP29, RPL37P1, RP11-190C22.1, UGT2B4, RPS29P12, GS1-115M3.4, CTD-2057J6.2, KLF2P1, MORF4L1P5, RP4-814D15.2, RPL23AP69, FCGR1CP, RP11-102M11.1, FAM133CP, HMGN2P9, RPL37P2, CTD-2309H9.4, RP11-820K3.3, RP3-477M7.5,
CYCSP1, RPL11P5, RP1-249H1.3, TRAJ4, CYCSP30, SDR42E2, HMGN2P10, CTC-398G3.1, CLPS, CCL8, RP11-377K22.2, RPL23AP19, C1DP4, CALM1P2, EFCAB14P1, RP11-269C4.1, KLF3P1, ZSCAN10, RP5-1099D15.1, ZAR1L, TMPRSS11CP, AOC1, NDUFS5P3, TPSD1, RP11-366M4.17,
HIGD1AP14, RPL21P24, MTCO3P8, MTCO2P33, RP11-790I12.6, LAIR2, RP11-589N15.1, GARIN4, CTD-2006C1.13, RP11-704M14.2, PTP4A1P5, RP11-618I10.3, TRAV5, CTD-2647E9.1, TMPOP1, RP11-63A23.2, H2BC2P, RP11-164O23.5, SMIM11P1, ITIH4, SETP7, RP11-622A1.1, RP11-402P6.6, CTD-2200P10.3, PIK3R6,
SUGT1P2, RP11-268I9.4, NDUFB9P1, RPL23AP16, MRPL40P1, RP11-158I9.1, AGGF1P9, AC098614.1, EXD1, RP11-791G16.5, CXCR6, SSX5, OR10AA1P, CRLF2, SULT6B1, NDUFB9P2, RP11-834C11.12, RP11-178C3.1, RPL37P10, GOLGA8F, EIF4E2P2, RPL31P9, MYBPC2, FFAR1, AC004920.2,
RPL23AP89, GPR55, RP11-193H5.8, RPS7P6, CYCSP44, DPPA5P1, AGGF1P6, AC074338.4, RPL39P28, EMX1, OR4F13P, TMSB4XP2, RP3-370M22.8, TCHH, RP11-141C7.5, HIGD1AP3, GPATCH11P1, RP11-68I18.2, TMPRSS11A, RP11-829H16.1, RP11-553E24.1, FOXE1, CTD-2218G20.1, CYCSP43, C1GALT1P1,
RP11-561N12.2, FADS2B, CPA3, RP11-331H13.1, RP6-22P16.1, GFI1, GPR19, MRPS18CP4, RP11-446P9.1, HMGB3P18, NBPF2P, RUNX3, FCF1P7, PBX4, CD2, TRAJ32, BAAT, NRN1L, BARX1, ASGR2, AL049758.2, AC092651.1, CTD-2353N24.1, RP11-67P15.1, NCF1B,
SKAP1, RP11-325O24.5, AC133965.1, RPL34P6, NDUFB4P12, HMGN2P34, TRBJ2-1, TMEM114, CTC-470C15.1, RP11-420K14.1, RPS26P43, RPS15AP1, XTBD1P2, C19orf38, HDC, CEACAM4, HIGD1AP12, KRT42P, RPS15AP17, IGHVII-23-1, RPL13AP, ELOCP33, RP5-1052M9.1, RPL31P12, BCL11B,
FAUP2, SH3GL3, FOXH1, ZNF735, OR2T11, RPL12P47, AC073610.5, RP5-1106E3.1, TRGV4, AC006042.8, CIR1P1, SNTN, RPL39P33, GOLGA8G, IL2, AC093826.1, NEURL1, RPL17P2, FUT3, RP13-444K19.1, CICP12, P2RY10, HCG4P11, AC007906.1, CTD-2509G16.1,
RP3-507I15.1, SNRPEP5, RP11-346C16.4, CYP21A2, FAM238A, CST5, RP11-416H1.1, CD247, RPL34P34, EIF3KP3, RPL31P35, RP11-218F4.2, CYCSP28, TMPRSS3, RP11-383G6.4, RP11-19G24.2, RPL23AP73, RNF43, RPL37P15, RP11-214O14.1, CCDC28A-AS1, KRT8P30, LGALS7B, WFDC8, EREG,
SUN3, CTD-2299I21.1, HMGN2P24, RPS20P21, RP11-410C4.1, DIRC3, RPL35P6, RP11-158D2.1, LAMTOR3P2, H3P44, BATF, RGS2, A1CF, RP11-389O22.4, HMGB1P19, SNRPFP1, H3P36, IFITM8P, RP11-1094M14.7, POLR3GP1, CYB5AP4, RP11-366M4.15, DGKB, ZDHHC11B, AC093106.6
